Organism: Canis lupus familiaris
Source: Gene Ontology annotations
Aspect: molecular function
Evidence codes: IBA biological aspect of ancestor; IEA electronic annotation

Genes annotated directly (2):
- P2RX7 (purinergic receptor P2X 7): enables, IEA
- P2RX3 (purinergic receptor P2X 3): enables, IEA

Genes annotated directly: enables, IEA; IBA (5):
P2RX1, P2RX2, P2RX4, P2RX5, P2RX6

GO term: extracellularly ATP-gated monoatomic cation channel activity
Enables the transmembrane transfer of a monoatomic cation by a channel that opens when ATP is bound by the channel complex or one of its constituent parts on the extracellular side of the plasma membrane.
Identifier: GO:0004931
Parent terms: is a excitatory extracellular ligand-gated monoatomic ion channel activity; is a ATP-gated ion channel activity; is a ligand-gated monoatomic cation channel activity
